Organism: Danio rerio
Source: Gene Ontology annotations
Aspect: molecular function
Evidence codes: IBA biological aspect of ancestor; IDA direct assay

Genes annotated directly (1):
- trpm2 (transient receptor potential cation channel, subfamily M, member 2): enables, IDA PMID:30250252; IBA

Further genes annotated to more specific terms (13):
mcoln3a, ryr2b, itpr2, mcoln1a, grik2, itpr1b, itpr1a, ryr3, ryr2a, itpr3, ryr1b, mcoln3b, ryr1a

GO term: ligand-gated calcium channel activity
Enables the transmembrane transfer of a calcium ions by a channel that opens when a specific ligand has been bound by the channel complex or one of its constituent parts.
Identifier: GO:0099604
Parent terms: is a calcium channel activity; is a ligand-gated monoatomic cation channel activity
Child terms with annotated genes: intracellularly gated calcium channel activity (12); glutamate-gated calcium ion channel activity (1)
